OVISE
Homo sapiens, Enrichr library DepMap CRISPR GeneDependency CellLines 2023

Set type: genes whose CRISPR knockout reduces the fitness of a cancer cell line
Resource: https://depmap.org/

Genes (566):
ABCD1, ACACA, ACD, ACOX1, ACSL3, ADAM11, ADAT3, ADNP, ADRM1, AFDN, AGPAT5, AHCYL1, AKIRIN1, ALG8, ANKRD11, ANKRD17, ANKRD49, ANKRD65, ARF1, ARF6, ARID1B, ARID2, ARMC6, ARPC2, ASH2L,
ATP5ME, ATP5MG, ATP5PF, ATP5PO, ATXN10, ATXN7L3, AURKAIP1, BAP1, BARD1, BCAP31, BECN1, BET1, BICDL2, BLTP2, BOD1L1, BRAP, BRCA1, BRCA2, BRD2, BRD7, BTAF1, C18ORF21, C19orf25, C1D, C1QBP,
C9orf78, CA5A, CAMLG, CAND1, CCDC12, CCDC43, CCDC9, CCL26, CCNE1, CD2BP2, CDC25B, CDC42SE1, CDCA3, CDH1, CDK5RAP3, CEP131, CEP295, CEP350, CEP43, CEP85, CEPT1, CFDP1, CHTF8, CHTOP, CIC,
CIP2A, CIT, CITED4, CLCC1, CLPX, CNOT9, COA3, COASY, COG2, COG4, COG5, COG6, COG7, COIL, COP1, COQ2, COX10, COX11, COX4I1, COX5B, COX6B1, COX6C, COXFA4, CPAP, CRTC2,
CRYGD, CSH2, CSNK2A1, CSTF2, CTAGE9, CTNNA1, CTNND1, CUL2, CWC25, CXXC1, CYC1, DCTN1, DDA1, DDX1, DDX28, DERL1, DERL2, DET1, DHX30, DICER1, DIDO1, DLGAP5, DLST, DNLZ, DOLK,
DPM1, DPM3, DPY30, DROSHA, DUSP12, E2F3, EEF1A1, EEFSEC, EFR3A, EGLN1, EHMT2, EIF1AY, EIF5AL1, EIF5B, EIPR1, ELMO2, ELOF1, EMC1, ENO1, EPOP, ESRRA, EXOC2, EXOC4, EXOC8, FAAP20,
FAAP24, FAF2, FAM50A, FARS2, FBLIM1, FBXO11, FERMT2, FIS1, FITM2, FLII, FOXM1, GCN1, GDF1, GET1, GFM1, GGN, GGT1, GLMN, GMNN, GNA13, GOLGA6L6, GOLGA8R, GRHL2, GRSF1, GSDMA,
GTF3C6, H1-2, H2AC7, H2AC8, H3-3B, H4C5, HAP1, HAPLN2, HECTD1, HIGD2A, HNF1B, HNRNPA1, HSBP1, HSD17B10, HSD17B4, HTT, HUS1, ICE2, IDH3A, ILK, IMMT, IMPDH2, INHBE, INTS10, INTS13,
INTS14, INTS15, INTS4, IST1, ITGA3, IWS1, KIAA2013, KIDINS220, KIF14, KIF18B, KLF16, KLF5, KLHL11, KMT2D, KMT5B, KRT8, KRTAP17-1, KRTAP4-3, LAMTOR1, LAMTOR4, LCE1F, LCE2C, LCMT1, LCN15, LEMD2,
LENG1, LENG8, LGALS9, LGALS9B, LIMD2, LIN54, LSM12, MAEA, MALL, MARCHF5, MBTD1, MBTPS2, MCMBP, MDC1, MDM2, MEAF6, MECOM, MED10, MED19, MED25, MED7, MEMO1, MICOS10, MLX, MPHOSPH8,
MRE11, MRM3, MRPL1, MRPL12, MRPL14, MRPL15, MRPL16, MRPL18, MRPL19, MRPL20, MRPL23, MRPL24, MRPL28, MRPL42, MRPL44, MRPL46, MRPL47, MRPL48, MRPL50, MRPL58, MRPL9, MRPS18B, MRPS18C, MRPS2, MRPS25,
MRPS26, MRPS27, MRPS30, MRPS7, MSL1, MTERF3, MTFMT, MTIF2, MYBL2, MYLIP, MZT2A, NAA30, NAA35, NACA2, NAF1, NAGLU, NASP, NCKAP1, NCOA4, NCOA6, NDE1, NDUFA13, NDUFA2, NDUFA5, NDUFA6,
NDUFA8, NDUFB1, NDUFB11, NDUFB2, NDUFB4, NDUFB5, NDUFB6, NDUFS1, NDUFS2, NFKBIE, NFRKB, NFYA, NIPBL, NKAPD1, NME2, NME6, NPM1, NSMCE2, NUP58, NUTM2A, NXT1, ODR4, OR4C46, ORC3, OST4,
PABIR1, PAGR1, PALB2, PARD3, PARD6B, PARS2, PAX8, PAXIP1, PDCL, PDS5A, PDSS1, PEX1, PEX12, PEX13, PEX19, PEX26, PEX5, PEX6, PI4KB, PIAS1, PIGC, PIGV, PIGW, PIK3CA, PIK3R4,
PLEKHM1, PNISR, POLR1G, POLR2M, POLR3D, PPP6C, PRCC, PRDM10, PRDM7, PRDX2, PRKCI, PROB1, PROCA1, PRORP, PRR7, PRRC2A, PSME3, PSMG1, PSTK, PTAR1, PTBP1, PTCD1, PTGES3, PTK2, PXN,
QRICH1, QRSL1, RAB18, RAB1A, RAB6A, RAB7A, RANBP3, RARS2, RBM10, RBM18, RBM33, RBMS2, RBSN, RCC1L, RCOR1, RDM1, RFC1, RGP1, RHBDF1, RHOA, RHPN1, RIC8A, RICTOR, RMI2, RNASEK,
RNF168, RNF40, RPL13A, RPL15, RPL21, RPL23A, RPL35A, RPL36A, RPL6, RPL7L1, RPP25L, RPS10, RPS2, RPSA, RPUSD4, RRAGA, RRAGC, RREB1, RRN3, RRP36, RSAD1, RTRAF, RTTN, SAMD4B, SAP130,
SDHAF2, SDHB, SEPHS2, SEPSECS, SETD1B, SETD2, SETDB1, SFTA2, SINHCAF, SKIC2, SLC16A1, SLC25A5, SLC30A9, SLC35A2, SLC7A1, SMARCA4, SMARCD1, SMG1, SMIM3, SNRNP48, SNRPD3, SOCS3, SOWAHC, SPAG5, SPINT2,
SPRR1B, SPTSSA, SREBF1, SRRM2, SSBP1, STAMBP, STARD7, STAT5A, STRIP1, STT3A, STT3B, STX4, STXBP3, SUCLG1, SUMO2, SUZ12, SVBP, TACC3, TADA2A, TAF1D, TAF3, TAF4, TAFAZZIN, TECR, TEDC1,
TEFM, TEN1, TENT4B, TGFBRAP1, TGIF1, THOC6, TIPARP, TIPRL, TLN1, TMEM11, TMEM165, TMEM41B, TMSB10, TMX2, TOMM70, TP53BP2, TPRKB, TRAPPC13, TRAPPC2L, TRIM28, TRIP13, TRMT10C, TRMT6, TRUB2, TSC2,
TSC22D2, TSEN34, TUBB4B, TUBG2, UAP1, UBA5, UBAP2L, UBC, UBE2G2, UBE2H, UBE2Q1, UBE2Z, UBE3D, UBIAD1, UCHL5, UFC1, UFL1, UFM1, UFSP2, UNC119, UNC50, UQCC1, UQCC2, UQCC3, UQCR10,
UQCR11, UQCRQ, USE1, UTP14A, UVRAG, VEZT, VPS16, VPS26A, VPS29, VPS36, VPS39, VPS45, VPS4A, VPS52, VPS53, VPS54, WAC, WAPL, WASL, WDR26, WDR36, WDR48, WDR70, WDR83OS, WWTR1,
XPR1, XYLT2, YME1L1, YWHAZ, ZC3H13, ZC3H3, ZFC3H1, ZFR, ZFX, ZNF236, ZNF468, ZNF593, ZNF91, ZNHIT1, ZW10, ZZZ3
